Gene list: EKLF 21900194 ChIP-Seq ERYTHROCYTE Mouse
Species: Mus musculus
Database: Enrichr library ChEA 2022
Study: PMID:21900194
Set type: target genes near binding peaks of a transcription factor in ChIP experiments
Resource: https://maayanlab.cloud/chea3/

Genes (1055):
Aaas Aarsd1 Abcb10 Abce1 Abcf1 Abhd11 Abtb1 Acads Acat1 Acbd4 Acbd5 Acbd6 Ache Acly Acot11 Acp5 Acsl5 Acss1 Actg1 Actl6a Add3 Adi1 Adipor1 Adk Adpgk
Adprh Adra2b Adrb2 Aff1 Aggf1 Agpat5 Aifm1 Ak3 Akap13 Akap7 Akt1 Alas2 Aldh18a1 Aldh2 Aldh9a1 Aldoa Alg8 Amigo3 Ampd2 Ank1 Ankrd13a Ankrd27 Ankrd52 Ankrd9 Anp32a
Ap1b1 Ap1s1 Ap2a1 Ap3s1 Apbb1ip Apoa1 Aqp1 Arf3 Arf6 Arfgap3 Por Arhgef1 Arhgef12 Arid1a Arid3b Arl5a Arpc1b Arpp19 Arrb2 Arrdc2 Asb1 Ash2l Asns Asnsd1 Asrgl1
Atad1 Atad3a Atg4d Atg9a Atic Atp1b2 Atp2b4 Atp6v1h Atxn10 Aven Bak1 Baz1a Bbs7 Bcap31 Bcat2 Bcl2l1 Blmh Blvrb Bop1 Brd2 Brms1 Brpf3 Bscl2 Bst2 Btg2
Btrc Bysl Bzw1 Cad Cadm3 Calm3 Calr Cand1 Capza1 Capzb Cat Ccdc106 Ccdc86 Cchcr1 Ccnd2 Ccndbp1 Ccne1 Ccng1 Ccnh Ccrl2 Cct3 Cct4 Cct5 Cd44 Cd63
Cd82 Cdc20 Cdc25b Cdc26 Cdc37 Cdc42se1 Cdca7 Cdca7l Cdk2ap1 Cdk9 Cdkl1 Cdkn2c Cdt1 Cebpz Cenpf Cep76 Cetn3 Cfdp1 Cfl1 Chac2 Chaf1a Chchd1 Chchd2 Chchd4 Chd2
Chd4 Cherp Churc1 Clic1 Clint1 Clk3 Cln8 Clns1a Clpp Cmtm7 Cnbp Cnn2 Cnot10 Copa Copb1 Cops4 Cops6 Cops8 Coq7 Coro1a Coro1c Cox7a2l Cox8a Coxfa4 Cpeb4
Crat Creg1 Crip1 Cs Csk Cst3 Cstb Cstf1 Cstf2 Ctnnbl1 Ctsf Ctsz Cuedc2 Cul1 Cul4b Cuta Cxxc1 Cyb5b Cyba Cyc1 Dalrd3 Dapk2 Daxx Dazap1 Dbi
Dbnl Dcakd Dcps Dctn2 Dctn5 Dctn6 Ddhd1 Ddx1 Ddx23 Ddx24 Ddx27 Ddx46 Ddx49 Ddx54 Dennd1a Depdc1b Dera Dgkz Dhcr24 Dis3 Dlk1 Dlst Dnaja2 Dnajb13 Dnajb4
Dnajb6 Dnajc15 Dnajc4 Dnase1l1 Dph5 Dpm3 Drap1 Dtd1 Dtnb Dtymk Dusp8 Dynll2 Dyrk3 E2f2 E2f6 Ebna1bp2 Ecd Ech1 Ecsit Eef1a1 Eef1g Eef2 Efhd2 Egfl7 Ehbp1l1
Ehmt2 Ei24 Eif1b Eif2ak1 Eif2b4 Eif2b5 Eif2s1 Eif4b Eif4e Eif4ebp1 Eif4ebp2 Eif4g1 Eif4h Eif5a Eif5a2 Elac2 Elavl1 Elof1 Elp3 Emd Emp3 Eno1 Epb41 Epb42 Eral1
Ergic1 Erh Esf1 Etfb Evi5 Exoc6 Exosc2 Exosc3 Exosc5 Exosc6 Exosc7 Ext2 Ezh1 Ezh2 Fbl Fbxl14 Fbxl15 Fbxl3 Fbxl6 Fbxo34 Fcf1 Fcho2 Fech Fem1b Fen1
Fkbp1a Fkbp4 Fn3k Fnta Fpgs Frmd4a Fryl Fto Ftsj3 Fzd5 Fzr1 Gabarapl2 Gabbr2 Gadd45a Galk1 Galnt10 Galnt2 Gart Gclm Gcnt1 Gcsh Gemin5 Gfap Gfm1 Gga1
Ghitm Gmpr Gmps Gna12 Gnai2 Gng10 Golt1b Got1 Got2 Gpaa1 Gpr146 Gpr150 Grap2 Grb10 Grina Gsto1 Gtf2f2 Gtf2i Gtf3a Gtpbp2 Gusb Gypa Hace1 Hadh Hagh
Hax1 Hba-a1 Hbb Ppox Hdac1 Hdac11 Hdac2 Hdac3 Heatr3 Hells Hemgn Herc1 Hibadh Hint1 Hipk1 Hira Hk1 Hmbs Hmga1 Hmgb3 Hmgcl Hmox1 Hsbp1 Hsd17b4 Hsf1
Hspa14 Hspa4 Hspa9 Hspbap1 Htatsf1 Huwe1 Ibtk Icam4 Ide Idh2 Idh3b Ifngr1 Ift140 Igf2 Igfbp4 Ikbkg Ikzf1 Ilf2 Ilf3 Ilkap Imp4 Inpp5d Ints10 Ipo11 Ipo7
Isg20l2 Isyna1 Itm2b Itsn1 Jagn1 Josd2 Kctd10 Kctd9 Kdelr2 Khdrbs1 Khsrp Mpp1 Klf3 Klhdc3 Klhl23 Klhl25 Klhl7 Kpna2 Krtcap2 Ldb1 Ldha Leo1 Lgals1 Lgmn Lig1
Lman1 Lman2 Lmnb1 Lmo4 Lonp1 Loxl2 Lpin2 Lrp10 Lrpprc Lrrc59 Lsg1 Lsm12 Lsm2 Lsm5 Lsm6 Ltv1 Ly6e Lyar Lypla2 Mafg Mafk Magoh Map4k5 Mapk8ip3 Mapre2
Mbd3 Mcm10 Mcm2 Mcm3 Mcm4 Mcm5 Mcm7 Mdh1 Mdh2 Med12 Med4 Med8 Metap1 Mgll Mgst3 Mical3 Mif Minpp1 Mki67 Mknk2 Mmel1 Mns1 Morf4l2 Mphosph10 Mpp2
Mppe1 Mpst Mrpl11 Mrpl13 Mrpl14 Mrpl15 Mrpl27 Mrpl28 Mrpl3 Mrpl33 Mrpl34 Mrpl37 Mrpl38 Mrpl49 Mrpl54 Mrps10 Mrps14 Mrps17 Mrps2 Mrps24 Mrps27 Mrps30 Mrps28 Mrps9 Msh2
Msn Mst1 Mta1 Mtap Psap Mthfd1l Mtx1 Mxd1 Mxd3 Mxi1 Myb Myh9 Myl6 Myo1d Nans Nap1l1 Nap1l4 Nasp Nat10 Nbr1 Ncln Ncoa5 Ncoa7 Ndufa10 Ndufa12
Ndufa5 Ndufab1 Ndufb10 Ndufb3 Ndufs2 Ndufs8 Nedd8 Nfe2 Nfu1 Ngdn Nmd3 Nme2 Nme4 Nme6 Nmt1 Noc3l Nol10 Myc Nol6 Nol9 Nolc1 Npepl1 Nqo1 Sf1 Nrgn
Nsd1 Nsmce4a Nt5c Nt5c2 Nt5dc2 Nubp2 Nucleolin Nudcd1 Nudcd2 Nudt1 Nudt16l1 Nudt21 Nudt3 Nup160 Nup188 Nup205 Nup37 Nup85 Nup93 Nusap1 Nvl Nxt1 Oat Otub2 Otud4
Oxa1l Oxct1 Pa2g4 Pabpn1 Paf1 Paqr3 Park7 Parn Parp1 Parp16 Parp2 Pbx2 Pcmtd2 Pdcd11 Pdcd2 Pdia4 Pdk1 Pdzk1ip1 Pebp1 Pelp1 Pepd Pfas Pfdn1 Pfdn5 Pfkl
Pfkm Pfn1 Pgd Pgk1 Phf10 Phospho1 Phpt1 Pigq Pim1 Pip5k1a Pir Pitpna Pitpnb Pkhd1l1 Pkn1 Pld3 Plek2 Pmpcb Pno1 Pnpla8 Pnpo Podxl Pold1 Pold2 Poldip3
Pole2 Polr2e Polr2f Polr2h Polr3e Pom121 Popdc2 Ppan Ppat Ppia Ppie Ppih Ppil1 Ppil3 Ppp1ca Ppp1cc Ppp1r7 Ppp1r9b Ppp2ca Ppp2r2a Ppp2r5d Ppp3r1 Ppp5c Pprc1 Prcc
Prdx2 Prdx6 Preb Prep Prim2 Prkar1a Prkcsh Prmt1 Prmt3 Prnp Prokr1 Prpf38a Prpf6 Prps2 Prpsap1 Prtn3 Psat1 Psd4 Psen2 Psma1 Psma2 Psma3 Psma4 Psma5 Psmb3
Psmb4 Psmb5 Psmb7 Psmc2 Psmc4 Psmc5 Psmd12 Psmd13 Psme1 Psme2 Ptbp1 Ptcd3 Ptges3 Ptma Ptov1 Ptpn11 Ptpn6 Ptpn7 Pus1 Pwp1 Pycr2 Qdpr Rab3il1 Rac2 Rad23a
Rad23b Rae1 Ranbp10 Ranbp3 Rap1gds1 Rapgef1 Raver1 Rbck1 Rbm19 Rbm28 Rbm38 Rcc1 Rcc2 Rcl1 Rexo2 Rfc2 Rfc5 Rfx2 Rgs10 Rhd Riok2 Rnf123 Rnf126 Rnf130 Rnf187
Rnpep Rp9 Rpia Rpl10a Rpl13a Rpl15 Rpl19 Rpl24 Rpl27 Rpl29 Rpl3 Rpl32 Rpl35 Rpl37a Rpl4 Rpl6 Rpl7 Rplp1 Rplp2 Rpn1 Rpp14 Rpp21 Rpp30 Rps11 Rps14
Rps16 Rps18 Rps19bp1 Rps23 Rps24 Rps25 Rps26 Rps27a Rps28 Rps3 Rps4x Rps8 Rps9 Rrm1 Rrn3 Rrp15 Rrp9 Rrs1 Rsl1d1 Runx1t1 Ruvbl1 Ruvbl2 Sae1 Samm50 Sap18
Sar1a Sar1b Sat1 Scamp3 Scap Scarb1 Sdha Sdhb Sdhc Sec11a Sec11c Sec13 Sec23a Sec24c Sec61a1 Sema4b Senp7 Serbp1 Sertad2 Sertad3 Set Setdb1 Sf3a1 Sf3b2 Sf3b3
Sfxn1 Sgta Sh3bgrl3 Sh3bp1 Sh3tc2 Sh3yl1 Shb Shmt2 Siva1 Slc16a10 Slc16a3 Slc19a1 Slc1a5 Slc22a4 Slc25a11 Slc25a13 Slc25a17 Slc25a3 Slc25a37 Slc25a39 Slc25a5 Slc29a1 Slc2a1 Slc2a4 Slc35h1
Slc38a1 Slc39a8 Slc43a1 Slc4a1 Slc6a9 Slc7a1 Slc9a8 Smad2 Smarca4 Smarca5 Smarcd2 Smchd1 Smox Smu1 Smyd2 Snap23 Snca Snrpa Snrpa1 Snrpb Snrpb2 Snrpc Snrpd1 Snrpd2 Snrpe
Snrpf Snrpg Snw1 Snx15 Snx17 Snx22 Snx6 Sorbs1 Sord Sox6 Spag7 Spata13 Spcs2 Spsb3 Sptb Sra1 Srm Srp72 Srp9 Srpk1 Srxn1 Ssb Ssbp4 Ssh1 Ssr1
Ssr2 St3gal1 St3gal5 St3gal6 Stk3 Stmn1 Ston2 Stt3a Stxbp2 Sucla2 Suclg1 Sumo1 Surf1 Surf2 Surf6 Syce2 Sympk Syncrip Synj1 Syt14 Taf10 Taf12 Tagln2 Tars2 Tax1bp1
Tbca Tbcb Tbcel Tbl1x Tbl3 Tbrg4 Tcerg1 Tcf19 Tcf25 Tcf7l2 Tcof1 Tcp11l2 Tex10 Tfdp1 Tfdp2 Tgfb1 Thbs1 Thg1l Thoc3 Thoc5 Thoc7 Thop1 Thra Tigd3 Timm23
Timm44 Timm50 Timm9 Tipin Tk1 Tmbim4 Tmcc2 Tmco6 Tmed10 Tmed2 Tmed9 Tmem147 Tmem70 Tmod1 Tnfrsf14 Tnpo1 Tnpo3 Tomm40 Tomm7 Top2b Lcp1 Tpi1 Tpm4 Tpr Tpst2
Tra2a Trak2 Trappc3 Trappc4 Trappc6a Trim10 Trim27 Trim28 Trim56 Trim58 Trmt1 Tspan3 Tspan31 Tspan33 Tsr1 Ttc27 Ttll12 Tuba1a Tut1 Txlna Txn2 Txndc5 Txnrd1 Txnrd2 Tysnd1
Ubap1 Ubap2 Ubap2l Ube2c Ube2d2a Ube2e1 Ube2e3 Ube2g2 Ube2h Ube2i Ube2l6 Ube2m Ube2n Ube2o Ube2q2 Ubqln4 Ubtf Uchl3 Uchl5 Ucp2 Ufc1 Ugcg Ulk1 Umps Unc119
Unc5cl Ung Unkl Uqcrb Uqcrc1 Urod Usp1 Usp10 Usp39 Usp5 Utp14a Vac14 Vamp5 Vangl1 Vasp Vdac1 Vim Vma22 Vps25 Vps4b Vps72 Wbp1 Wbp2 Wdr1 Wdr12
Wdr18 Wdr26 Wdr4 Wdr46 Wdr5 Wdr6 Wdr74 Wdr75 Xpa Xpo1 Xpo7 Rad51 Yars2 Ybx1 Yeats4 Yif1b Yipf4 Yod1 Ypel3 Ypel4 Ythdf1 Ythdf2 Ywhag Zc3h14 Zdhhc14
Zfp36l2 Zmiz2 Zmpste24 Zmynd19 Zyx
